Organism: Homo sapiens
Source: CellMarker 2.0
Tissue: Ovary
Condition: normal

Marker genes (3):
- PROM1 (prominin 1): reported as CD133; experiment (PMID 24568237)
- SSEA-4: experiment (PMID 24568237)
- OCT4A: experiment (PMID 24568237)

Cell type: Pluripotent very small embryonic-like cell, Ovary
Cell Ontology: CL:0000034
Papers: Dynamics associated with spontaneous differentiation of ovarian stem cells in vitro. Journal of ovarian research 2014 (PMID 24568237)
